# Amidophosphoribosyltransferases (APRT)

Organism: Drosophila melanogaster
Source: FlyBase gene groups

Members (2):
- Prat2 (Phosphoribosylamidotransferase 2)
- Prat (Phosphoribosylamidotransferase)

Identifier: FBgg0001139
Parent terms: subgroup of Pentosyltransferases (PENT)
